Cpsf6
Mus musculus, miEAA, NPInter precursor

microRNAs (3):
- mmu-mir-125b-1
- mmu-mir-214
- mmu-mir-21a
